Set: msrb1
Species: Homo sapiens
Database: Harmonizome dataset GeneRIF Biological Term Annotations
Description: methionine sulfoxide reductase B1. This gene encodes a selenoprotein, which contains a selenocysteine (Sec) residue at its active site. The selenocysteine is encoded by the UGA codon that normally signals translation termination. The 3' UTR of selenoprotein genes have a common stem-loop structure, the sec insertion sequence (SECIS), that is necessary for the recognition of UGA as a Sec codon rather than as a stop signal. This protein belongs to the methionine sulfoxide reductase (Msr) protein family which includes repair enzymes that reduce oxidized methionine residues in proteins. The protein encoded by this gene is expressed in a variety of adult and fetal tissues and localizes to the cell nucleus and cytosol. [provided by RefSeq, Mar 2012] (NCBI Entrez Gene Database, 51734)
Set type: biological term
Association: gene-biological term associations from literature-supported statements describing functions of genes
Measurement: association by literature curation

Genes (3):
- MSRB1 (methionine sulfoxide reductase B1)
- NEWENTRY
- TXN (thioredoxin)
